Gene set: mitotic nuclear membrane disassembly
Species: Homo sapiens
Database: Harmonizome dataset GO Biological Process Annotations 2025
Link: http://amigo.geneontology.org/amigo/term/GO:0007077
Set type: biological process
Association: gene-biological process associations from curated gene annotations
Measurement: association by literature curation

Genes (8):
- LPIN1 (lipin 1)
- PRKCA (protein kinase C alpha)
- CTDNEP1 (CTD nuclear envelope phosphatase 1)
- NEK6 (NIMA related kinase 6)
- VRK1 (VRK serine/threonine kinase 1)
- CDK1 (cyclin dependent kinase 1)
- PLK1 (polo like kinase 1)
- PRKCB (protein kinase C beta)
